Transcription factor: ZNF227 (zinc finger protein 227)
Species: Homo sapiens
Database: ChEA3, GTEx co-expression library
Content: the 300 genes whose expression follows the factor's most closely across GTEx samples

Co-expressed genes (300):
ZNF674, ZNF420, ZNF225, ZNF484, ZNF566, ZNF283, ZNF235, SP4, ZNF17, ZNF510, ZFP82, ZNF614, SNRNP48, ZNF585A, ZNF253, TIGD7, SLC7A6OS, ZNF568, ZNF286A, ZNF567-DT, FAM133B, ZNF615, ZEB1-AS1, ZNF527, ATG12,
ZNF383, PAXIP1-AS2, ZNF197, CWC22, UPF3B, ZNF14, ZNF790, TRMT10B, ZNF773, ZNF260, ZNF654, ZNF419, ZNF284, WDCP, ZNF785, TRAF3IP2-AS1, WDR89, ZNF286B, ZNF146, TAS2R19, LINC00115, ZNF417, TTC9C, KIAA1586, MBD5,
ZNF45, RFXAP, ZNF234, ZNF222, ZNF461, RBMX2, ZNF221, STAG2, EMSY, MED28, ZNF84, ALKBH1, ZFP37, LIPT1, MAP3K7, KIN, CASP8AP2, ZNF549, ZCCHC7, DENND4A, CCDC32, ZNF175, ZSCAN21, ZNF776, CNOT4,
ZNF224, ZNF397, PRANCR, GPALPP1, TCEANC, ZNF623, RNF111, SNHG21, TSLIG2, THAP1, ZNF182, ASNSD1, LYSMD1, ZKSCAN5, ATF1, ZSCAN26, ZNF79, KLHL28, ZNF526, PROX2, USP45, ZNF81, ZNF550, ZNF155, TAS2R20,
ZNF347, ZNF619, METTL18, PMS2P3, METTL4, SART3, SMNDC1, TEFM, ZNF322, ZNF445, SLC16A1-AS1, LRCH3, RBM12B, UPF2, EED, NKAP, ZNF501, ADPRM, DCAF17, ZNF567, GEMIN2, THAP3, POLK, ASB7, ZNF530,
TMEM81, CFL1P1, INTS6-AS1, ZNF620, ZFP30, ZNF134, ZNF547, PUS7L, NKAPD1, ZNF407-AS1, ZIK1, SMN1, NKAPP1, MAPKAPK5-AS1, SMG1P5, NIN, KRABD4, GPATCH1, MEMO1, ZBTB6, ZNF346, C8orf44, ZNF644, CWF19L2, ZNF337,
ING3, TTF1, ZSCAN32, PLEKHA8, HNRNPA1L2, ZNF143, DUSP12, TAS2R14, BLOC1S5, ANKLE1, ZNF490, NSD3, ZSCAN22, INTS4, RO60, EPC1, ZBTB11, NPAT, NUDT17, ARL14EP, ZNF557, RAB3GAP2, SMG1P1, SLC35E2A, CDPF1,
ZNF630, ZBTB2, CEP295, ZNF816, ZNF879, GUCA1B, GIN1, ZNF738, ZNF132, FOXN2, ZNF582, MCPH1, RBM48, RBBP5, SPIN3, HSD17B1, GTPBP10, AP4B1-AS1, RBM22, OBI1, INVS, E2F5, HEATR6, EIF2AK2, SMG1P3,
CARINH, ZBED8, FBXO48, ZKSCAN7, TTC33, STAM-DT, MED17, PATL1, POT1, ZNF671, ZRSR2, NR3C1, MIR4453HG, METTL21A, SHLD1, ZNF230, DNAJC9, SPIN2B, AASDH, CEP120, LATS1, WAC, NRF1, ZBTB25, GNA13,
LCORL, RNF146, H2BC15, ICE1, UBXN7, RSBN1, CAPN10-DT, ZNF594, ZNF71, CCR10, ZNF669, ZFP14, MITD1, MYNN, ZNF506, ICE2, PRR3, APBA3, SLC15A4, ZNF148, OTUD6B, TAS2R5, PAPOLG, ZNF485, ZNF674-AS1,
CDKN1B, ZNF852, TAF3, RP9P, CCDC174, KLHL8, METTL15, ANKRD13C, ENTPD1-AS1, RPAP2, PRIMPOL, TAS2R31, HES7, ZNF611, RAB30, PHF6, ZBTB12, SMG1P7, CNOT7, TRIM52, CTDSPL2, ZNF805, CEP170, ZKSCAN8P1, IRF2,
MTERF1, RBM18, FERRY3, PCDH1, EPC2, TYW5, ZNF354C, ZNF718, ZNF799, ZNF32-AS1, NOL7, EZH1, MKLN1-AS, TNFSF4, DCP2, PHF3, BTN2A2, RSRC1, DFFB, ZNF721, PEX12, ERCC6L2-AS1, RMP64, ZC3H7A, PTPRF
